Organism: Caenorhabditis elegans
Source: WormBase phenotype annotations

Genes whose perturbation gives this phenotype (5):
- atf-6 (Transcription factor atf-6 homolog): (allele) WBPaper00036076
- ero-1 (Endoplasmic oxidoreductin;Endoplasmic reticulum oxidoreductin-1): (RNAi) WBPaper00046403
- ire-1 (Serine/threonine-protein kinase;non-specific serine/threonine protein kinase): (allele) WBPaper00037064
- mdt-15 (Mediator of RNA polymerase II transcription subunit 15): (allele) WBPaper00045290
- sams-1 (putative S-adenosylmethionine synthase 1): (RNAi) WBPaper00045290

Phenotype: tunicamycin resistant
Animals respond to tunicamycin at a higher concentration or a longer exposure compared to control animals.
Identifier: WBPhenotype:0002422
Parent terms: is a tunicamycin response variant; is a chemical resistant
